pigmentation
Canis lupus familiaris, Gene Ontology annotations

The accumulation of pigment in an organism, tissue or cell, either by increased deposition or by increased number of cells.

Identifier: GO:0043473
Parent terms: is a biological_process
Child terms with annotated genes: cellular pigmentation (26); pigment metabolic process involved in pigmentation (1); pigment accumulation (6); developmental pigmentation (27)
Aspect: biological process
Evidence codes: IBA biological aspect of ancestor; IEA electronic annotation; ISS sequence or structural similarity

Genes annotated directly (5):
- KIT (KIT proto-oncogene, receptor tyrosine kinase): involved in, ISS; IEA
- TYR (tyrosinase): involved in, IBA; IEA
- HPS3 (HPS3 biogenesis of lysosomal organelles complex 2 subunit 1): involved in, IBA
- MLPH (melanophilin): involved in, IBA
- LYST (lysosomal trafficking regulator): involved in, IBA; IEA

Genes annotated directly: involved in, IEA (5):
BCL2, BLOC1S3, CD63, CITED1, SNAI2

Further genes annotated to more specific terms (39):
ABCB6, HPS1, DCT, MITF, LRMDA, ASIP, HPS5, EDNRA, BLOC1S5, SLC24A5, ATP6AP2, A0A8I3S522, APOE, MFSD12, PIKFYVE, EDNRB, RAB27A, HPS4, MREG, OCA2, BACE2, ADAMTS20, OPN3, SLC45A2, ADAMTS9,
RAB11A, OR51E2, RAB38, AP3B1, RAB17, ANKRD27, VPS33A, PMEL, RAB1A, GPR143, BLOC1S4, TYRP1, RAB32, POMC
